Cancer cell, Liver, Hepatocellular Cancer
Homo sapiens, CellMarker 2.0

Cell Ontology: CL:0001064
Papers: NUF2 is a valuable prognostic biomarker to predict early recurrence of hepatocellular carcinoma after surgical resection. International journal of cancer 2019 (PMID 30653265) | ACSL4 promotes hepatocellular carcinoma progression via c-Myc stability mediated by ERK/FBW7/c-Myc axis. Oncogenesis 2020 (PMID 32350243) | CTNNB1 Alternation Is a Potential Biomarker for Immunotherapy Prognosis in Patients With Hepatocellular Carcinoma. Frontiers in immunology 2021 (PMID 34777372)
Tissue: Liver
Condition: Hepatocellular Cancer

Marker genes (3):
- ACSL4 (acyl-CoA synthetase long chain family member 4): experiment (PMID 32350243)
- CTNNB1 (catenin beta 1): experiment (PMID 34777372)
- NUF2 (NUF2 component of NDC80 kinetochore complex): experiment (PMID 30653265)
